establishment of mitotic spindle orientation (GO:0000132)
Caenorhabditis elegans, WormEnrichr library Coexpression Predicted GO Biological Process 2018

Set type: genes predicted for the term from their co-expression with genes already linked to it

Genes (75):
dpy-28, jmjd-2, lex-1, npp-10, wnk-1, ani-1, pbrm-1, pig-1, swsn-2.2, pole-1, capg-1, apr-1, mcd-1, scc-1, dcap-2, npp-7, mrg-1, pola-1, hel-1, hsr-9, lin-54, nasp-2, sin-3, kle-2, npp-8,
mcm-10, T19H12.2, ulp-2, zen-4, glp-1, mcm-4, efl-1, meg-3, hcp-6, ubr-5, rnr-1, smc-4, pqe-1, ccr-4, emb-5, ced-9, unc-40, tam-1, gld-3, arid-1, orc-1, mes-4, mtm-3, unc-71, lag-1,
rict-1, mcm-7, phf-10, plk-1, sur-2, lin-35, sup-17, npp-3, icp-1, tlk-1, cyk-4, lat-1, xpo-1, top-2, hat-1, isw-1, hcp-1, ifet-1, ergo-1, hmp-2, act-2, cdl-1, rcor-1, tim-1, tba-1
